# inorganic diphosphate transport

Organism: Mus musculus
Source: Gene Ontology annotations
Aspect: biological process
Evidence codes: IBA biological aspect of ancestor; IDA direct assay; IEA electronic annotation; IGI genetic interaction; IMP mutant phenotype; ISO sequence orthology

The directed movement of inorganic diphosphate into, out of or within a cell, or between cells, by means of some agent such as a transporter or pore.

Genes annotated directly (4):
- Slc34a1 (solute carrier family 34 (sodium phosphate), member 1): involved in, IGI with Enpp1 (occurs in urine) PMID:28704395; IMP (occurs in urine) PMID:28704395
- Abcc6 (ATP-binding cassette, sub-family C member 6): involved in, IDA (part of phosphate ion homeostasis; occurs in plasma) PMID:28701330; IMP (part of phosphate ion homeostasis; occurs in plasma) PMID:28701330; ISO; IEA
- Ank (progressive ankylosis): involved in, IMP PMID:15625282
- Enpp1 (ectonucleotide pyrophosphatase/phosphodiesterase 1): involved in, IDA (part of phosphate ion homeostasis; occurs in plasma) PMID:28701330; IMP (part of phosphate ion homeostasis; occurs in plasma) PMID:28701330; IGI with Slc34a1 (occurs in urine) PMID:28704395; IBA; 1 more

Identifier: GO:0030505
Synonyms: inorganic pyrophosphate transport
Parent terms: is a inorganic anion transport
